Kinase: YES (YES proto-oncogene 1, Src family tyrosine kinase)
Species: Homo sapiens
Database: KEA3, The Kinase Library library
Content: substrates predicted from peptide-array kinase motifs

Predicted substrates (66):
AKAP11, ANKRD26, ARAP3, ARHGEF12, ARHGEF15, CAT, CDK1, CDK11A, CDK11B, CDK2, CDK3, CDK5, CSNK2A2, DAPP1, DOCK11, DOK3, EIF3C, EIF3CL, EIF4A1, EIF4A3, FAT2, FHIT, FRK, GIMAP1, GIMAP1-GIMAP5,
GPR19, GTF2E1, HNRNPF, HNRNPH1, INPP5D, LILRB1, LILRB2, LILRB3, LIME1, LSM14B, MAGI1, MX2, NDFIP2, OSBPL11, PDPK1, PGRMC1, PI4KA, PIK3R2, PLXNB1, PRAG1, PROM1, PTTG1IP, RFTN1, RPL4, SHANK2,
SIT1, SKAP1, SMG8, SNRNP70, SNW1, SON, SPTAN1, SRCIN1, STAM2, TGFB1I1, TJP2, TLR4, USP43, VAV1, VCP, ZCCHC3
